Organism: Homo sapiens
Source: Enrichr library Rummagene signatures
Set type: gene sets mined from supplementary tables of open-access papers
Resource: https://rummagene.com/

Labelled up (114):
- ABCF1 (ATP binding cassette subfamily F member 1)
- ACTR2 (actin related protein 2)
- AIMP1 (aminoacyl tRNA synthetase complex interacting multifunctional protein 1)
- APBB1IP (amyloid beta precursor protein binding family B member 1 interacting protein)
- APPBP2 (amyloid beta precursor protein binding protein 2)
- ARAF (A-Raf proto-oncogene, serine/threonine kinase)
- ARFRP1 (ARF related protein 1)
- ARHGAP26 (Rho GTPase activating protein 26)
- ASXL1 (ASXL transcriptional regulator 1)
- ATF7 (activating transcription factor 7)
- ATP8A1 (ATPase phospholipid transporting 8A1)
- ATP8B2 (ATPase phospholipid transporting 8B2)
- BAZ2B (bromodomain adjacent to zinc finger domain 2B)
- BICDL1 (BICD family like cargo adaptor 1)
- BROX (BRO1 domain and CAAX motif containing)
- CARD6 (caspase recruitment domain family member 6)
- CCDC59 (coiled-coil domain containing 59)
- CD84 (CD84 molecule)
- CEBPB (CCAAT enhancer binding protein beta)
- CHD2 (chromodomain helicase DNA binding protein 2)
- CLIC4 (CLIC family member 4)
- CNST (consortin, connexin sorting protein)
- CREB1 (cAMP responsive element binding protein 1)
- CUL1 (cullin 1)
- CXCR4 (C-X-C motif chemokine receptor 4)
- CYLD (CYLD lysine 63 deubiquitinase)
- CYTH1 (cytohesin 1)
- DGKA (diacylglycerol kinase alpha)
- DUSP10 (dual specificity phosphatase 10)
- EAF1 (ELL associated factor 1)
- EHD1 (EH domain containing 1)
- EMILIN2 (elastin microfibril interfacer 2)
- ENC1 (ectodermal-neural cortex 1)
- ETNK1 (ethanolamine kinase 1)
- ETS1 (ETS proto-oncogene 1, transcription factor)
- FAM204A (family with sequence similarity 204 member A)
- FLT3LG (fms related receptor tyrosine kinase 3 ligand)
- FOSL2 (FOS like 2, AP-1 transcription factor subunit)
- GADD45B (growth arrest and DNA damage inducible beta)
- GART (phosphoribosylglycinamide formyltransferase, phosphoribosylglycinamide synthetase, phosphoribosylaminoimidazole synthetase)
- GON4L (gon-4 like)
- GTF2F1 (general transcription factor IIF subunit 1)
- H3-3A (H3.3 histone A)
- H3-5 (H3.5 histone)
- HAUS3 (HAUS augmin like complex subunit 3)
- HMGA1 (high mobility group AT-hook 1)
- HSP90AA1 (heat shock protein 90 alpha family class A member 1)
- HSP90AA4P (heat shock protein 90 alpha family class A member 4, pseudogene)
- HSP90AB1 (heat shock protein 90 alpha family class B member 1)
- HSP90AB3P (heat shock protein 90 alpha family class B member 3, pseudogene)
- ICAM2 (intercellular adhesion molecule 2)
- IL13RA1 (interleukin 13 receptor subunit alpha 1)
- IL6R (interleukin 6 receptor)
- INTS13 (integrator complex subunit 13)
- ITFG2 (integrin alpha FG-GAP repeat containing 2)
- JAK1 (Janus kinase 1)
- JUN (Jun proto-oncogene, AP-1 transcription factor subunit)
- KAT7 (lysine acetyltransferase 7)
- LCK (LCK proto-oncogene, Src family tyrosine kinase)
- LHFPL2 (LHFPL tetraspan subfamily member 2)
- LITAF (lipopolysaccharide induced TNF factor)
- LMAN1 (lectin, mannose binding 1)
- MAP2K2 (mitogen-activated protein kinase kinase 2)
- MED10 (mediator complex subunit 10)
- MEGF9 (multiple EGF like domains 9)
- METTL18 (methyltransferase 18, RPL3 N3(tau)-histidine)
- NISCH (nischarin)
- OSBPL5 (oxysterol binding protein like 5)
- P4HB (prolyl 4-hydroxylase subunit beta)
- PAFAH1B1 (platelet activating factor acetylhydrolase 1b regulatory subunit 1)
- PAG1 (phosphoprotein membrane anchor with glycosphingolipid microdomains 1)
- PAPOLA (poly(A) polymerase alpha)
- PBXIP1 (PBX homeobox interacting protein 1)
- PGD (phosphogluconate dehydrogenase)
- PLK2 (polo like kinase 2)
- PPP1R15A (protein phosphatase 1 regulatory subunit 15A)
- PRAG1 (PEAK1 related, kinase-activating pseudokinase 1)
- PRPF6 (pre-mRNA processing factor 6)
- PTP4A1 (protein tyrosine phosphatase 4A1)
- PTPN11 (protein tyrosine phosphatase non-receptor type 11)
- RASGRP1 (RAS guanyl releasing protein 1)
- RLIM (ring finger protein, LIM domain interacting)
- RNMT (RNA guanine-7 methyltransferase)
- RORA (RAR related orphan receptor A)
- RPL15 (ribosomal protein L15)
- RRAS2 (RAS related 2)
- SAMD8 (sterile alpha motif domain containing 8)
- SDE2 (spliceosome associated SDE2)
- SERTAD3 (SERTA domain containing 3)
- SFXN1 (sideroflexin 1)
- SIAH1 (siah E3 ubiquitin protein ligase 1)
- SLC22A15 (solute carrier family 22 member 15)
- SLC30A1 (solute carrier family 30 member 1)
- SLC35E1 (solute carrier family 35 member E1)
- SRRM1 (serine and arginine repetitive matrix 1)
- STIP1 (stress induced phosphoprotein 1)
- TALDO1 (transaldolase 1)
- TCF12 (transcription factor 12)
- TCN2 (transcobalamin 2)
- TET2 (tet methylcytosine dioxygenase 2)
- TLR4 (toll like receptor 4)
- TNFRSF1A (TNF receptor superfamily member 1A)
- TPD52 (tumor protein D52)
- VAPA (VAMP associated protein A)
- VCPIP1 (valosin containing protein interacting protein 1)
- VPS35L (VPS35 endosomal protein sorting factor like)
- WBP11 (WW domain binding protein 11)
- WDR1 (WD repeat domain 1)
- YTHDF3 (YTH N6-methyladenosine RNA binding protein F3)
- YWHAB (tyrosine 3-monooxygenase/tryptophan 5-monooxygenase activation protein beta)
- YY1AP1 (YY1 associated protein 1)
- ZNF281 (zinc finger protein 281)
- ZNF512B (zinc finger protein 512B)
- ZNF639 (zinc finger protein 639)

Set: PMC3178481-1755-8794-4-61-S8.XLS-UP Top3Factors NetAffx-Unnamed 1
Study: PMC3178481
